# Open mouth (finding)

Organism: Homo sapiens
Source: Enrichr library DisGeNET
Set type: genes associated with a disease
Resource: https://www.disgenet.org

Genes (64):
- AHI1 (Abelson helper integration site 1)
- AKT1 (AKT serine/threonine kinase 1)
- ANKLE2 (ankyrin repeat and LEM domain containing 2)
- ATRX (ATRX chromatin remodeler)
- BICD2 (BICD cargo adaptor 2)
- BRAF (B-Raf proto-oncogene, serine/threonine kinase)
- CCDC174 (coiled-coil domain containing 174)
- CCDC88A (coiled-coil and HOOK domain protein 88A)
- CHAMP1 (chromosome alignment maintaining phosphoprotein 1)
- DEAF1 (DEAF1 transcription factor)
- DGCR2 (DiGeorge syndrome critical region gene 2)
- DGCR6 (DiGeorge syndrome critical region gene 6)
- DGCR8 (DGCR8 microprocessor complex subunit)
- DIS3L2 (DIS3 like 3'-5' exoribonuclease 2)
- DST (dystonin)
- EIF2S3 (eukaryotic translation initiation factor 2 subunit gamma)
- ELN (elastin)
- ESS2 (ess-2 spliceosome associated protein)
- FLII (FLII actin remodeling protein)
- FOXP1 (forkhead box P1)
- GBA1 (glucosylceramidase beta 1)
- HNRNPK (heterogeneous nuclear ribonucleoprotein K)
- IL1RAPL1 (interleukin 1 receptor accessory protein like 1)
- IQSEC2 (IQ motif and Sec7 domain ArfGEF 2)
- KANSL1 (KAT8 regulatory NSL complex subunit 1)
- KCNJ6 (potassium inwardly rectifying channel subfamily J member 6)
- KIF1A (kinesin family member 1A)
- MAGEL2 (MAGE family member L2)
- MBD5 (methyl-CpG binding domain protein 5)
- MED12 (mediator complex subunit 12)
- MED13L (mediator complex subunit 13L)
- MGAT2 (alpha-1,6-mannosyl-glycoprotein 2-beta-N-acetylglucosaminyltransferase)
- MLXIPL (MLX interacting protein like)
- NFIX (nuclear factor I X)
- NONO (non-POU domain containing octamer binding)
- NRAS (NRAS proto-oncogene, GTPase)
- PAK3 (p21 (RAC1) activated kinase 3)
- PDE4D (phosphodiesterase 4D)
- PIGN (phosphatidylinositol glycan anchor biosynthesis class N)
- PIGT (phosphatidylinositol glycan anchor biosynthesis class T)
- PLXND1 (plexin D1)
- POGZ (pogo transposable element derived with ZNF domain)
- POMT2 (protein O-mannosyltransferase 2)
- PPP2R1A (protein phosphatase 2 scaffold subunit Aalpha)
- PPP2R5D (protein phosphatase 2 regulatory subunit B'delta)
- PRKAR1A (protein kinase cAMP-dependent type I regulatory subunit alpha)
- PURA (purine rich element binding protein A)
- RAI1 (retinoic acid induced 1)
- REV3L (REV3 like, DNA directed polymerase zeta catalytic subunit)
- RPS6KA3 (ribosomal protein S6 kinase A3)
- SIN3A (SIN3 transcription regulator family member A)
- SLC16A2 (solute carrier family 16 member 2)
- SLC35A2 (solute carrier family 35 member A2)
- SLC6A8 (solute carrier family 6 member 8)
- SLC9A6 (solute carrier family 9 member A6)
- SOX11 (SRY-box transcription factor 11)
- SOX5 (SRY-box transcription factor 5)
- STRADA (STE20 related adaptor alpha)
- TBX1 (T-box transcription factor 1)
- TCF4 (transcription factor 4)
- TMEM237 (transmembrane protein 237)
- UNC80 (unc-80 subunit of NALCN channel complex)
- VPS13B (vacuolar protein sorting 13 homolog B)
- ZNHIT3 (zinc finger HIT-type containing 3)
